Organism: Danio rerio
Source: FishEnrichr library GO Biological Process 2018
Set type: genes annotated to a Gene Ontology biological process

Genes (29):
mecp2, gphna, dok7b, cacnb4a, musk, lrp4, cacnb3b, smn1, pdzrn3a, ascc1, trip4, als2a, inpp5ka, cacnb2a, si:dkey-110c1, zc4h2, cacnb2b, gphnb, cacnb3a, cacnb1, mfn2, inpp5kb, grna, unc13c, gfpt1,
ache, cacnb4b, pdzrn3b, mtm1

Gene set: neuromuscular junction development (GO:0007528)
